Organism: Homo sapiens
Source: Enrichr library Virus-Host PPI P-HIPSTer 2020
Set type: human proteins that interact, or are predicted to interact, with a virus or viral protein
Resource: http://phipster.org/

Genes (64):
IRF8, HSF1, PFAS, SFN, TRIB3, SUMO2, LILRB1, YWHAH, GSK3B, CRK, PABPC1, RAD23B, YWHAZ, NDUFA9, CUL1, PIK3R1, YWHAB, KIR3DS1, IRF7, TSG101, LILRB2, GRB2, CDK2, BAG3, ITGA4,
CUL3, NCK1, ATM, EGFR, YWHAG, RNPS1, UBD, SMAD1, HNRNPH1, IRF5, UBR5, IRF9, SMAD9, ARHGEF4, STAT1, SQSTM1, SLC4A1AP, MSN, IRF3, YWHAQ, CSNK2A1, USP7, SRC, STAT3, B2M,
SMAD3, APP, CCNB1, YWHAE, SMAD2, EZR, BRCA1, PSMD4, IRF2, IRF1, FN1, ELAVL1, TARS1, VCAM1

Gene set: Human gammaherpesvirus 8 vIRF-4 (gene: vIRF-4)
